autophagic cell death (GO:0048102)
Drosophila melanogaster, FlyEnrichr library GO Biological Process 2018

Set type: genes annotated to a Gene Ontology biological process

Genes (21):
- Atg17 (Autophagy-related 17)
- BI-1 (Bax Inhibitor-1)
- Cam (Calmodulin)
- CG14995 (uncharacterized protein)
- CG3829 (uncharacterized protein)
- comm3 (comm3)
- crq (croquemort)
- ctp (cut up)
- Dark (Death-associated APAF1-related killer)
- DCAF12 (DDB1 and CUL4 associated factor 12)
- drpr (draper)
- EcR (Ecdysone receptor)
- Eip74EF (Ecdysone-induced protein 74EF)
- heca (headcase)
- hid (head involution defective)
- Idh3b (Isocitrate dehydrogenase 3b)
- IP3K2 (Inositol 1,4,5-triphosphate kinase 2)
- Itpr (Inositol 1,4,5,-trisphosphate receptor)
- Mdh2 (Malate dehydrogenase 2)
- rpr (reaper)
- Trf2 (TATA box binding protein-related factor 2)
